Regulation of TP53 Degradation
Rattus norvegicus, Reactome, Enrichment Map gene sets

Identifier: R-RNO-6804757.1
Note: members projected from human orthologs

Genes (35):
- Akt1 (AKT serine/threonine kinase 1)
- Akt2 (AKT serine/threonine kinase 2)
- Akt3 (AKT serine/threonine kinase 3)
- Atm (ATM serine/threonine kinase)
- Ccna1 (cyclin A1)
- Ccna2 (cyclin A2)
- Ccng1 (cyclin G1)
- Cdk1 (cyclin-dependent kinase 1)
- Cdk2 (cyclin dependent kinase 2)
- Chek2 (checkpoint kinase 2)
- Daxx (death-domain associated protein)
- Mapkap1 (MAPK associated protein 1)
- Mdm2 (MDM2 proto-oncogene)
- Mdm4 (MDM4 regulator of p53)
- Mlst8 (MTOR associated protein MLST8)
- Mtor (mechanistic target of rapamycin kinase)
- Pdpk1 (3-phosphoinositide dependent protein kinase-1)
- Phf20 (PHD finger protein 20)
- Ppp2ca (protein phosphatase 2 catalytic subunit alpha)
- Ppp2cb (protein phosphatase 2 catalytic subunit beta)
- Ppp2r1a (protein phosphatase 2 scaffold subunit A alpha)
- Ppp2r1b (protein phosphatase 2 scaffold subunit A beta)
- Ppp2r5c (protein phosphatase 2, regulatory subunit B', gamma)
- Prr5 (proline rich 5)
- Rffl (ring finger and FYVE-like domain containing E3 ubiquitin protein ligase)
- Rictor (RPTOR independent companion of MTOR, complex 2)
- Rnf34 (ring finger protein 34)
- Rps27a (ribosomal protein S27a)
- Sgk1 (serum/glucocorticoid regulated kinase 1)
- Tp53 (tumor protein p53)
- Ubb (ubiquitin B)
- Ubbl1 (ubiquitin B like 1)
- Ubc (ubiquitin C)
- Usp2 (ubiquitin specific peptidase 2)
- Usp7 (ubiquitin specific peptidase 7)
